Phenotype: first posterior wing cell
Species: Drosophila melanogaster
Database: FlyBase phenotype annotations (phenotypic class, or the anatomical structure affected)
Description: Wing cell (intervein) region distal to the anterior cross-vein and bounded by longitudinal veins L3 and L4 (Ferris, 1950; Lindsley and Zimm, 1992).
Identifier: FBbt:00004774
Synonyms: 1st posterior cell
Parent terms: is a posterior wing cell

Genes whose perturbation gives this phenotype (19):
- Moe (Moesin): Moe<C858> PMID:16682173
- disp (dispatched): disp<S037707> (somatic clone) PMID:10619433
- kis (kismet): kis<29D4> (somatic clone) PMID:21146514; kis<59C3> (somatic clone) PMID:21146514; kis<165A1> (somatic clone) PMID:21146514; 3 more
- fu (fused): fu<54> PMID:17658259; fu<RX16> PMID:11839821; fu<14> PMID:11839821
- wx (waxy): wx<wxt>
- cs (creased): cs<53>
- dlp (dally-like): dlp<MH20> PMID:18477454; dlp<unspecified> PMID:21806980
- net (net): net<Ch86>
- Sulf1 (Sulfated): Sulf1<ΔP1> PMID:21806980; Sulf1<ΔP1> (somatic clone) PMID:21806980
- kn (knot): kn<1> PMID:10654600; kn<col-1> PMID:10375526; kn<SA1> PMID:10654600; 1 more
- ptc (patched): ptc<35> PMID:11369206; ptc<37> PMID:11369206; ptc<15> PMID:11369206; 6 more
- dpp (decapentaplegic): dpp<d33> PMID:11151298
- B2038: B2038<B2038>; B2038<B2038> PMID:17179072
- hh (hedgehog): hh<bar3> PMID:11151298
- tkv (thickveins): tkv<1> PMID:11151298
- Egfr (Epidermal growth factor receptor): Egfr<f2> PMID:11151298
- shf (shifted): shf<2> PMID:15691765; shf<2> PMID:15691766; shf<x33> PMID:15691766; 2 more
- aos (argos): aos<Δ7> PMID:11151298
- sll (slalom): sll<7E18> (somatic clone) PMID:12853478
